Relations of Homo sapiens USH1G in MSigDB transcription factor motif sets, through Pathway Commons

USH1G has its expression controlled by GATA1; GATA3; GFI1; HOXA9; ITGAL; LMO2; MAZ; MEIS1; PAX2; SREBF1.